curly hair
Homo sapiens, Harmonizome dataset HPO Gene-Disease Associations

Link: http://compbio.charite.de/hpoweb/showterm?id=HP:0002212
Set type: phenotype
Association: gene-phenotype associations by mapping disease genes to disease phenotypes
Measurement: association by data aggregation

Genes (11):
BRAF, GAN, HRAS, JUP, KRAS, NRAS, RAF1, RIT1, SKIC3, SOS1, ST14
